Gene set: SKNSH
Species: Homo sapiens
Database: Harmonizome dataset CCLE Cell Line Gene Expression Profiles
Set type: cell line
Association: gene-cell line associations by differential expression of gene across cell lines
Measurement: gene expression by microarray

High expression (112):
KCNAB1, SULT1B1, GUCA1A, C7, TRBV25-1, LOC100507507, SLC6A2, GRM7, LAYN, SLC5A7, SMIM43, SLC38A4, OPRM1, ISOC1, CDK5, BEND6, CCDC85A, RGS5, PPEF1, MMP3, COLEC11, FBXL21P, GNG8, RNASEH1, MARCHF11,
VIP, DBH, MEIS2, LOC100505835, PAPPA, THSD7A, HOATZ, ADAM22, TVP23A, SCG2, UBE2D4, FOXD1, ARHGAP36, RPH3A, TWIST1, ELAVL4, HAND1, PHOX2A, DKK2, LRRN3, SLC8A3, UNC5B, TMOD1, STMN2, HAND2-AS1,
RD3, C11orf96, HAND2, PLXNA4, TENM4, KLHL13, CPSF3, ST6GALNAC3, PHOX2B, TLX2, CAMK1G, PRLHR, VAT1L, STMN4, SERPINB7, HPCAL4, PLPPR5, ADAMTS9, DCBLD1, NNAT, DACT3, CYLC2, LOC441601, PRSS12, POPDC2,
PODXL, PCOLCE, IL17A, SORCS1, LECT2, FTSJ3, UBA6, LMNTD1, FAM163A, RNF112, FKBP1B, RNF150, ANTXR2, MAB21L1, PRRX1, KIAA1549L, NXT2, RGS4, CCNYL2, LOC100505727, SIX3, FOXR2, SMAD9, RAPGEF4, ESRRG,
PHYHIPL, TTC9B, FEV, TCEAL7, NSG2, SULT1E1, LOC283731, CHRNA3, GAL3ST3, TEX56P, SHD, MYO16

Low expression (129):
RPRML, OPRL1, MIDN, SREBF2, NTN1, OR52A1, CA3, FGF8, SPACA3, NHSL1, SLC25A41, PRR18, FGA, LOC100132356, SERPINB11, TRBV7-8, LHX4, AP5B1, LOC100506470, LINC02878, LSM14B, LRRC1, IMPA2, RRN3P2, LMOD2,
POLDIP3, BMP6, IGHV1-2, SOX30, PPP2R5A, TOB2, TMEM277P, ACMSD, PROZ, DMRTC2, LOC100507506, ZNF335, IGHV3-73, GYPE, SLC6A3, ARSG, NT5DC4, KDM2A, ISX, P2RY14, ZNF749, MINK1, CPO, ARX, SUN2,
HTATIP2, FBXO24, KRTAP3-3, ACO2, ABCB9, MARK2, FLJ21369, SGSM3, ADCK5, UCP3, LOC100505478, RGS9BP, MAP3K20-AS1, PEDS1, FOXD2, VDR, POU2F3, C1QA, TTC39B, EVX1, AHR, OGT, MTHFR, BEAN1, MLN,
SMG5, DDIT3, SPHKAP, PROSER3, CT83, EPPIN, CPNE6, MIA2, PSORS1C1, GJA8, CDKL5, GNAT3, CCDC61, PRL, C3orf85, ART1, MUC6, PNPLA7, CRYBB2P1, TMPRSS2, PPIP5K1, ETNPPL, NR3C2, FGF22, PRICKLE3,
SCN4A, KCNF1, SLC22A2, TRAV39, VRK2, RBM39, CIMAP2, MAG, SLC26A9, GVINP1, NRIP1, DOK2, SMIM24, TXLNB, CHRDL2, NEMP2, KRT13, VWF, SEL1L2, ABCA6, CEBPA, TNFSF14, DKFZP434J0226, MS4A14, LILRA5,
CD2AP, SLC5A10, GZMA, HHIP
